Organism: Homo sapiens
Source: Enrichr library PFOCR Pathways 2023
Set type: genes read from a pathway figure of a published paper
Resource: https://pfocr.wikipathways.org/

Genes (26):
- ATAD2 (ATPase family AAA domain containing 2)
- CDH5 (cadherin 5)
- CXCL12 (C-X-C motif chemokine ligand 12)
- CXCR4 (C-X-C motif chemokine receptor 4)
- FKBP5 (FKBP prolyl isomerase 5)
- HTR2A (5-hydroxytryptamine receptor 2A)
- MCM2 (minichromosome maintenance complex component 2)
- MSR1 (macrophage scavenger receptor 1)
- PIK3CG (phosphatidylinositol-4,5-bisphosphate 3-kinase catalytic subunit gamma)
- PLLP (plasmolipin)
- POLE (DNA polymerase epsilon, catalytic subunit)
- POLE2 (DNA polymerase epsilon 2, accessory subunit)
- PTPRQ (protein tyrosine phosphatase receptor type Q)
- RDX (radixin)
- SLC25A13 (solute carrier family 25 member 13)
- SLC8A2 (solute carrier family 8 member A2)
- SSPOP (SCO-spondin, pseudogene)
- THOC7 (THO complex subunit 7)
- TIMELESS (timeless circadian regulator)
- TMEM150B (transmembrane protein 150B)
- TNFRSF4 (TNF receptor superfamily member 4)
- TNFSF4 (TNF superfamily member 4)
- TPH2 (tryptophan hydroxylase 2)
- TTC28 (tetratricopeptide repeat domain 28)
- UCN (urocortin)
- VCAM1 (vascular cell adhesion molecule 1)

Gene list: PMC5292181 F5
Study: PMC5292181
